Organism: Mus musculus
Source: Enrichr library Allen Brain Atlas 10x scRNA 2021
Set type: marker genes of a cell type
Resource: https://portal.brain-map.org/

Up-regulated or higher (45):
- 4930570B17Rik (RIKEN cDNA 4930570B17 gene)
- Ano6 (anoctamin 6)
- Bcat1 (branched chain aminotransferase 1, cytosolic)
- Cacng4 (calcium channel, voltage-dependent, gamma subunit 4)
- Cacng5 (calcium channel, voltage-dependent, gamma subunit 5)
- Ccdc50 (coiled-coil domain containing 50)
- Chd6 (chromodomain helicase DNA binding protein 6)
- Csdc2 (cold shock domain containing C2, RNA binding)
- Ctif (CBP80/20-dependent translation initiation factor)
- Dcbld1 (discoidin, CUB and LCCL domain containing 1)
- Dcx (doublecortin)
- Dennd2a (DENN domain containing 2A)
- Dhx32 (DEAH-box helicase 32 (putative))
- Dlx1 (distal-less homeobox 1)
- Fut8 (fucosyltransferase 8)
- Gng4 (guanine nucleotide binding protein (G protein), gamma 4)
- Grb10 (growth factor receptor bound protein 10)
- Gsto1 (glutathione S-transferase omega 1)
- Hcfc1r1 (host cell factor C1 regulator 1 (XPO1-dependent))
- Hmbox1 (homeobox containing 1)
- Homer2 (homer scaffolding protein 2)
- Lima1 (LIM domain and actin binding 1)
- Med12l (mediator complex subunit 12-like)
- Mgat5b (mannoside acetylglucosaminyltransferase 5, isoenzyme B)
- Mir670hg (MIR670 host gene (non-protein coding))
- Mtss1 (MTSS I-BAR domain containing 1)
- P2ry14 (purinergic receptor P2Y, G-protein coupled, 14)
- Parp11 (poly (ADP-ribose) polymerase family, member 11)
- Pbx3 (pre B cell leukemia homeobox 3)
- Pde1c (phosphodiesterase 1C)
- Pip4p2 (phosphatidylinositol-4,5-bisphosphate 4-phosphatase 2)
- Plppr1 (phospholipid phosphatase related 1)
- Rbm4b (RNA binding motif protein 4B)
- Rgs8 (regulator of G-protein signaling 8)
- Rnf180 (ring finger protein 180)
- Sfxn1 (sideroflexin 1)
- Shtn1 (shootin 1)
- Sncaip (synuclein, alpha interacting protein (synphilin))
- Sorcs2 (sortilin-related VPS10 domain containing receptor 2)
- Tbl1x (transducin beta like 1 X-linked)
- Tcerg1l (transcription elongation regulator 1-like)
- Tnfaip8l3 (tumor necrosis factor, alpha-induced protein 8-like 3)
- Tnks (tankyrase, TRF1-interacting ankyrin-related ADP-ribose polymerase)
- Yjefn3 (YjeF N-terminal domain containing 3)
- Zhx3 (zinc fingers and homeoboxes 3)

Down-regulated or lower (39):
- Cacna1a (calcium channel, voltage-dependent, P/Q type, alpha 1A subunit)
- Adcy1 (adenylate cyclase 1)
- Nell2 (NEL-like 2)
- Marchf1 (membrane associated ring-CH-type finger 1)
- Csmd1 (CUB and Sushi multiple domains 1)
- Sh3gl2 (SH3-domain GRB2-like 2)
- Gria3 (glutamate receptor, ionotropic, AMPA3 (alpha 3))
- Ptprg (protein tyrosine phosphatase receptor type G)
- Scn1b (sodium channel, voltage-gated, type I, beta)
- B230209E15Rik (RIKEN cDNA B230209E15 gene)
- Slc8a1 (solute carrier family 8 (sodium/calcium exchanger), member 1)
- Elavl4 (ELAV like RNA binding protein 4)
- Entrep2 (endosomal transmembrane epsin interactor 2)
- Ncam2 (neural cell adhesion molecule 2)
- Grm7 (glutamate receptor, metabotropic 7)
- Camk1d (calcium/calmodulin-dependent protein kinase ID)
- Prickle1 (prickle planar cell polarity protein 1)
- Cntn3 (contactin 3)
- Ppp2r2b (protein phosphatase 2, regulatory subunit B, beta)
- Samd12 (sterile alpha motif domain containing 12)
- Dmd (dystrophin, muscular dystrophy)
- Reps2 (RALBP1 associated Eps domain containing protein 2)
- Ptk2b (PTK2 protein tyrosine kinase 2 beta)
- A230006K03Rik (RIKEN cDNA A230006K03 gene)
- Kcnma1 (potassium large conductance calcium-activated channel, subfamily M, alpha member 1)
- Gda (guanine deaminase)
- Itm2b (integral membrane protein 2B)
- Zbtb18 (zinc finger and BTB domain containing 18)
- Epha5 (Eph receptor A5)
- Kcnq3 (potassium voltage-gated channel, subfamily Q, member 3)
- Epha6 (Eph receptor A6)
- B3galt1 (UDP-Gal:betaGlcNAc beta 1,3-galactosyltransferase, polypeptide 1)
- Cdr1os (cerebellar degeneration related antigen 1, opposite strand)
- Tspan13 (tetraspanin 13)
- Brinp1 (bone morphogenic protein/retinoic acid inducible neural specific 1)
- Lrfn5 (leucine rich repeat and fibronectin type III domain containing 5)
- Cacna2d1 (calcium channel, voltage-dependent, alpha2/delta subunit 1)
- Agbl4 (ATP/GTP binding protein-like 4)
- Cacna1e (calcium channel, voltage-dependent, R type, alpha 1E subunit)

Gene set: Mouse 33 Sncg
